Transcription factor: HOXC9 (homeobox C9)
Species: Homo sapiens
Database: ChEA3, ARCHS4 co-expression library
Content: the 300 genes whose expression follows the factor's most closely across public RNA-seq samples

Co-expressed genes (300):
HOXC8 HOXC6 HOXC4 KCNK6 CHCHD10 HOXC10 HMGB1P5 SAMD11 IRX3 NBPF9 MRPS12 TBX1 P2RY11 CCHCR1 NAA10 MEA1 LRRC61 DDX54 HOXC11 GADD45GIP1 RPL27 ECI1 HOXC5 RANBP1 TIMM50
JMJD8 CENPW COX5A MRPS16 GOLGB1 RMND5B CDKN2A UTP11 ISL2 HMX1 DCXR TRIP6 HOXD9 HOXA11 MRPL51 POLR3H EIF5B NDUFV3 NCOR1P3 NME1 PRELID1 AURKAIP1 SLC25A10 DNPH1 PRMT7
HOXA10 HOXB7 HSD17B10 HOXB6 UBE2S PROSER2 NCLN TOP1 NME2 NKX2-5 HSPBP1 POLR2L NDUFB10 EIF5AL1 HOXD10 NACA4P PA2G4 SRM ESR1 PSENEN SLIRP PSMD8 PDCD5 LSM4 ATOH7
PGP SIX1 EDF1 PTMS GPATCH4 LBX1 ANKRD20A11P SLC25A1 NDUFAF3 MRPL11 HINT2 MRPS34 UQCRQ PPIA EME1 HOXD11 NOL7 PSMA7 MRPL24 PHLDA2 NFIC SAPCD2 RPL7L1 ZMYND19 PHB1
LSMEM2 SAC3D1 MRPL12 OR8B3 C1QBP GCSH TMEM223 TIMM13 ZNF703 SNRPD3 MDH2 POLR2E IQGAP3 EIF2S2 PITX1 POLR2F TMEM161A ATP5MF CYC1 MRTO4 DUXAP9 GATC PDAP1 PFDN2 CIMIP2A
MRPL21 HOXA7 SMO PACSIN3 REXO4 EBNA1BP2 PABPN1 RAD9A LSM3 LRRC69 DNLZ MT-ND6 CCDC170 SNF8 PRICKLE4 PRR22 EMG1 CDT1 SLC29A2 POLD2 DDX46 ZNF503 RPS27L MT-ATP6 HOXD13
ELP5 ATP5MC1 HOXA5 NENF MRPL37 SENP3 TBC1D8B EIF1AX TOMM5 NDUFC2 TRMT112 HOXD4 PPP1R14B RPL26L1 PKN3 POP7 YIF1A GOLGA4 MIX23 CISD1 EMC3-AS1 FOXC1 HOXB5 COX17 RNF187
MRPL41 KRT18 DTYMK COPRS CHCHD2 CDK16 HOXC13 CCDC86 TIMM8B HOXB9 FBXO17 MRPL23 ADRM1 POLR2J RPS8 THAP7 DPH2 NUDC USP8 TRAP1 RPL22 PUSL1 GAMT CBX4 TFAP2A
RPL36 DDTL BOLA3 SCYL3 UQCC2 TMEM132E NDUFAB1 ZNF219 HMG20B LRP3 POLR1G SYAP1 ALG3 SSBP1 ISYNA1 WDR18 UQCRB NDUFS6 RUVBL2 MRGBP MRPL40 CEP170B SLC25A48 CBX3 RPL36A
SYDE1 EIF4EBP1 ID3 TAF10 PSMG1 BRIX1 PAX2 ETFA BOLA2 TRIP13 ANP32B ABCF1 RPF2 UFD1 FDX2 TUBG1 GFER PHLDA3 NAXE TUFM MRPS15 PKMYT1 UQCC3 YDJC NOP14
HOXA4 RPS26 DLX4 CCDC106 GGCX DHFR MRPL20 RAC1 MAPK12 MZT2B PSMA4 SHOX2 COMT COX5B JMJD4 CKS1B BRICD5 IRX6 RPS10 CATSPERH TEAD4 YIPF4 PSMB2 DMRT2 RPS28
ID1 ECE2 COCH RPUSD3 YIPF2 MBD3 MRPS26 ADRA2C UQCRFS1 RPL32 TOMM7 TNNT1 ZNF598 GRWD1 TMEM150C CDC45 ZCRB1 CENPN RPL18 PHB2 CDK11B CISD3 AKT1S1 CAPN15 NOC2L
